UTP biosynthetic process
Saccharomyces cerevisiae S288C, Gene Ontology annotations

The chemical reactions and pathways resulting in the formation of UTP, uridine (5'-)triphosphate.

Identifier: GO:0006228
Synonyms: UTP anabolism; UTP biosynthesis; UTP formation; UTP synthesis
Parent terms: is a nucleoside triphosphate biosynthetic process; is a pyrimidine ribonucleoside triphosphate biosynthetic process; is a pyrimidine ribonucleotide biosynthetic process; is a UTP metabolic process
Aspect: biological process
Evidence codes: IEA electronic annotation

Genes annotated directly (1):
- YNK1 (nucleoside diphosphate kinase): involved in, IEA
